Organism: Bos taurus
Source: Gene Ontology annotations
Aspect: biological process
Evidence codes: IEA electronic annotation

Genes annotated directly (1):
- WAS (WASP actin nucleation promoting factor): involved in, IEA

GO term: regulation of T cell antigen processing and presentation
Any process that modulates the frequency, rate, or extent of T cell antigen processing and presentation.
Identifier: GO:0002625
Synonyms: regulation of T lymphocyte antigen processing and presentation; regulation of T-cell antigen processing and presentation; regulation of T-lymphocyte antigen processing and presentation
Parent terms: is a regulation of antigen processing and presentation; is a regulation of T cell mediated immunity
Regulates: regulates T cell antigen processing and presentation
